Nr1h3 (nuclear receptor subfamily 1, group H, member 3)
Mus musculus, DoRothEA

Confidence scale: A (highest, curated) to E (lowest, predicted from motifs or co-expression)

Confidence C, positive mode of regulation (11):
- Abca1 (ATP-binding cassette, sub-family A member 1)
- Abcd1 (ATP-binding cassette, sub-family D member 1)
- Abcg1 (ATP binding cassette subfamily G member 1)
- Apoe (apolipoprotein E)
- Bhlhe40 (basic helix-loop-helix family, member e40)
- Etl4 (enhancer trap locus 4)
- Fasn (fatty acid synthase)
- Pparg (peroxisome proliferator activated receptor gamma)
- Rnf145 (ring finger protein 145)
- Srebf1 (sterol regulatory element binding transcription factor 1)
- Tmem135 (transmembrane protein 135)
